Relations of Homo sapiens NIP7 in curated interaction databases, through Pathway Commons

NIP7 interacts with ABT1 (BioGRID) [PMID 33961781]; ADARB1 (BioGRID) [PMID 33961781]; ANLN (BioGRID) [PMID 31586073]; ANOS1 (BioGRID) [PMID 33961781]; APOBEC3C (BioGRID) [PMID 33961781]; APP (IntAct/BioGRID) [PMID 25959826]; ARF5 (BioGRID) [PMID 33961781]; AURKAIP1 (IntAct/BioGRID) [PMID 29568061]; BCAS2 (BioGRID) [PMID 34133714]; BET1 (IntAct/BioGRID) [PMID 29568061]; BSG (BioGRID) [PMID 34709727]; CBFB (BioGRID) [PMID 33961781]; CEBPZ (BioGRID) [PMID 26344197]; CFTR (IntAct) [PMID 36012204]; CHCHD1 (BioGRID) [PMID 32877691]; CHMP4B (BioGRID) [PMID 31586073]; CHMP4C (BioGRID) [PMID 31586073]; CIT (BioGRID) [PMID 31586073]; CLK2 (BioGRID) [PMID 34133714]; CNBP (IntAct/BioGRID) [PMID 28514442, 33961781]; COIL (BioGRID) [PMID 34079125]; CPSF7 (BioGRID) [PMID 34133714]; CRX (IntAct/BioGRID) [PMID 25416956]; DCPS (BioGRID) [PMID 29478914]; DDRGK1 (BioGRID) [PMID 32807901].
NIP7 interacts with DDX18 (BioGRID) [PMID 26344197]; DDX21 (BioGRID) [PMID 33961781]; DDX24 (BioGRID) [PMID 24980433, 26344197]; DGCR8 (BioGRID) [PMID 33961781]; DMRTB1 (BioGRID) [PMID 34133714]; DNAJB6 (BioGRID) [PMID 33957083]; DNAJC8 (BioGRID) [PMID 35271311]; DNAJC9 (BioGRID) [PMID 33957083]; DOT1L (BioGRID) [PMID 35850772]; ECT2 (BioGRID) [PMID 31586073]; EFTUD2 (BioGRID) [PMID 28515276]; EIF3E (BioGRID) [PMID 26344197]; ELAVL1 (BioGRID) [PMID 19322201]; ESR1 (IntAct/BioGRID) [PMID 31527615]; ESR2 (BioGRID) [PMID 29509190]; FBL (IntAct/BioGRID) [PMID 29568061]; FBXW7 (BioGRID) [PMID 34133714]; FOXA1 (BioGRID) [PMID 27926873]; GABARAP (IntAct) [PMID 20562859]; GRSF1 (BioGRID) [PMID 32877691]; H1-2 (BioGRID) [PMID 33961781]; H1-4 (BioGRID) [PMID 33961781]; H2AC11 (BioGRID) [PMID 33961781]; H2AC13 (BioGRID) [PMID 33961781]; H2AC15 (BioGRID) [PMID 33961781].
NIP7 interacts with H2AC16 (BioGRID) [PMID 33961781]; H2AC17 (BioGRID) [PMID 33961781]; H2AC4 (BioGRID) [PMID 27248496]; H2AC8 (BioGRID) [PMID 27248496]; H3-3A (BioGRID) [PMID 36089195]; H3-3B (BioGRID) [PMID 36089195]; H3C1 (IntAct/BioGRID) [PMID 29568061]; H3C10 (IntAct/BioGRID) [PMID 29568061]; H3C11 (IntAct/BioGRID) [PMID 29568061]; H3C12 (IntAct/BioGRID) [PMID 29568061]; H3C2 (IntAct/BioGRID) [PMID 29568061]; H3C3 (IntAct/BioGRID) [PMID 29568061]; H3C4 (IntAct/BioGRID) [PMID 29568061]; H3C6 (IntAct/BioGRID) [PMID 29568061]; H3C7 (IntAct/BioGRID) [PMID 29568061]; H3C8 (IntAct/BioGRID) [PMID 29568061]; H4C1 (BioGRID) [PMID 30804502]; H4C11 (BioGRID) [PMID 30804502]; H4C12 (BioGRID) [PMID 30804502]; H4C13 (BioGRID) [PMID 30804502]; H4C14 (BioGRID) [PMID 30804502]; H4C15 (BioGRID) [PMID 30804502]; H4C16 (BioGRID) [PMID 30804502]; H4C2 (BioGRID) [PMID 30804502]; H4C3 (BioGRID) [PMID 30804502].
NIP7 interacts with H4C4 (BioGRID) [PMID 30804502]; H4C5 (BioGRID) [PMID 30804502]; H4C6 (BioGRID) [PMID 30804502]; H4C8 (BioGRID) [PMID 30804502]; H4C9 (BioGRID) [PMID 30804502]; HABP4 (BioGRID) [PMID 28695742]; HINT3 (BioGRID) [PMID 33961781]; HNF4A (BIND) [PMID 14988562]; HNRNPU (IntAct/BioGRID) [PMID 26496610]; ILF2 (BioGRID) [PMID 26186194]; ILF3 (BioGRID) [PMID 33961781]; KIF14 (BioGRID) [PMID 31586073]; KIF20A (BioGRID) [PMID 31586073]; KIF23 (BioGRID) [PMID 31586073]; KRR1 (BioGRID) [PMID 33961781]; LHX2 (IntAct/BioGRID) [PMID 35140242]; LIN28A (BioGRID) [PMID 33961781]; LMNB1 (BioGRID) [PMID 35271311]; LYAR (BioGRID) [PMID 33961781]; LZTS2 (IntAct/BioGRID) [PMID 25416956]; MACROH2A2 (BioGRID) [PMID 33961781]; MAGEB2 (BioGRID) [PMID 33961781]; MEN1 (BioGRID) [PMID 35850772]; MYBBP1A (BioGRID) [PMID 33961781]; MYC (BioGRID) [PMID 36424410].
NIP7 interacts with NECAB2 (IntAct/BioGRID) [PMID 25416956]; NEIL1 (BioGRID) [PMID 33961781]; NHSL3 (BioGRID) [PMID 33961781]; NIFK (BioGRID) [PMID 33961781]; NOL8 (BIND/BioGRID/HPRD) [PMID 14660641]; NOP2 (IntAct/BioGRID) [PMID 26344197, 30021884, 33961781, 35271311]; NOP53 (BioGRID) [PMID 26344197]; NOP56 (IntAct/BioGRID) [PMID 26496610]; NPM1 (BioGRID) [PMID 26186194, 33961781]; NPM3 (BioGRID) [PMID 33961781]; NR2C2 (BioGRID) [PMID 30463901]; NUPR1 (BioGRID) [PMID 32780723]; OASL (IntAct/BioGRID) [PMID 30833792]; OPTN (IntAct) [PMID 32814053]; PES1 (BioGRID) [PMID 26344197]; PHF8 (IntAct/BioGRID) [PMID 26496610]; PNMA8A (BioGRID) [PMID 33961781]; PPP1CC (BioGRID) [PMID 30344098]; PRC1 (BioGRID) [PMID 31586073]; PRKRA (BioGRID) [PMID 33961781]; PRR11 (BioGRID) [PMID 26186194]; PRRC2B (BioGRID) [PMID 34133714]; PTBP3 (BioGRID) [PMID 33961781]; PTPN4 (IntAct/BioGRID) [PMID 30021884]; PURG (BioGRID) [PMID 33961781].
NIP7 interacts with PYHIN1 (BioGRID) [PMID 28077445]; QKI (BioGRID) [PMID 34133714]; RAB11A (IntAct/BioGRID) [PMID 29568061]; RARA (BioGRID) [PMID 26186194, 33961781]; RBM28 (BioGRID) [PMID 26344197, 33961781]; RBM4B (BioGRID) [PMID 26186194, 33961781]; RBPMS (BioGRID) [PMID 34133714]; RC3H1 (BioGRID) [PMID 30209976]; RC3H2 (BioGRID) [PMID 30209976]; REXO4 (BioGRID) [PMID 33961781]; RIGI (BioGRID) [PMID 32513696]; RNF113A (BioGRID) [PMID 35819319]; RNF151 (BioGRID) [PMID 33961781]; RPL10 (IntAct/BioGRID) [PMID 26496610, 33961781]; RPL10A (BioGRID) [PMID 33961781]; RPL11 (BioGRID) [PMID 33961781]; RPL13 (BioGRID) [PMID 33961781]; RPL14 (BioGRID) [PMID 33961781]; RPL15 (BioGRID) [PMID 33961781]; RPL18A (BioGRID) [PMID 33961781]; RPL22 (BioGRID) [PMID 33961781]; RPL23AP32 (BioGRID) [PMID 33961781]; RPL28 (BioGRID) [PMID 33961781]; RPL3 (BioGRID) [PMID 33961781]; RPL30 (IntAct/BioGRID) [PMID 28514442, 33961781].
NIP7 interacts with RPL36 (BioGRID) [PMID 33961781]; RPL37A (IntAct/BioGRID) [PMID 28514442, 33961781]; RPL4 (BioGRID) [PMID 26344197, 33961781]; RPL7A (BioGRID) [PMID 33961781]; RPL8 (BioGRID) [PMID 33961781]; RPLP0 (BioGRID) [PMID 33961781]; RPS16 (BioGRID) [PMID 35271311]; RPS6 (IntAct/BioGRID) [PMID 29568061, 33961781]; RRP1B (IntAct) [PMID 20926688]; RRS1 (BioGRID) [PMID 33961781]; RSL1D1 (BioGRID) [PMID 33961781]; SCARB2 (IntAct/BioGRID) [PMID 30833792]; SERBP1 (BioGRID) [PMID 28695742]; SIRT6 (BioGRID) [PMID 34244565]; SNIP1 (BioGRID) [PMID 30404004]; SNRNP70 (BioGRID) [PMID 29802200]; SOX2 (IntAct/BioGRID) [PMID 23667531, 35140242]; SRP14 (BioGRID) [PMID 33961781]; SRPK2 (IntAct/BioGRID) [PMID 32707033, 33961781]; SRPK3 (BioGRID) [PMID 33961781]; SRSF3 (BioGRID) [PMID 33961781]; SRSF5 (BioGRID) [PMID 33961781]; SRSF6 (BioGRID) [PMID 33961781]; STAU1 (BioGRID) [PMID 29395067]; TCF7L2 (IntAct/BioGRID) [PMID 30833792].
NIP7 interacts with THAP7 (BioGRID) [PMID 26186194]; TRIM28 (BioGRID) [PMID 29955894]; TRIM67 (BioGRID) [PMID 36215168]; TUBB (BioGRID) [PMID 34079125]; WDR46 (BioGRID) [PMID 33961781]; XPC (IntAct) [PMID 34591642]; ZBED1 (IntAct/BioGRID/HPRD) [PMID 16189514]; ZBTB2 (BioGRID) [PMID 33301849]; ZBTB47 (BioGRID) [PMID 33961781]; ZC3H10 (BioGRID) [PMID 33961781]; ZC3H18 (BioGRID) [PMID 29298432]; ZC3H3 (BioGRID) [PMID 26186194, 33961781]; ZC3HAV1 (IntAct/BioGRID) [PMID 28514442, 33961781]; ZNF346 (BioGRID) [PMID 33961781]; ZNF48 (BioGRID) [PMID 33961781]; ZNF668 (BioGRID) [PMID 33961781].